HEY2 (hes related family bHLH transcription factor with YRPW motif 2)
Homo sapiens, ChEA3 tissue library, circulatory

Content: genes co-expressed with the factor in samples of this tissue

Co-expressed genes (300):
LRRC4B, RP11-1281K21.1, GABRA6, SYT9, RP11-761N21.2, RP11-241F15.7, HPSE, PLCB2, HS6ST3, GAB4, SNX18P26, IL13RA2, RP11-241F15.1, SNX18P12, CCNA1, ANKRD20A9P, GPR37, BP-21264C1.1, IL36A, FAM81B, TSBP1, SYT3, RASGRF2, CTD-2313D3.1, ZNF185,
ATP6V0A1, PLEKHB2, ATOSB, GM2A, SLC46A3, SPRY2, ESX1, FOLR3, TMEM163, SEMA4B, OR6M1, SLC38A7, RP11-5P18.10, AMTN, OFD1P2Y, KPLCE, CDH4, ACHE, INSYN2B, NRIP3, UBE2Q2P11, MARCHF4, TYRO3, MRGPRX2, BP-2171C21.6,
SLC45A4, TMEM41A, E2F7, TTC29, HMOX1, RFPL4A, NSG1, ADTRP, ARHGDIG, ATP6V1D, ITGA5, SYCE1, CD276, XXBAC-BPG248L24.12, CADM3, AADACP1, ITM2A, VN1R110P, UBE2Q2P12, KCTD1, TMEM164, LGMN, CEACAM7, SPRED3, CACNG8,
SEMA4F, PTPN21, NR1I2, ZNF391, CD99P1, EFNB1, ZP3RP, BNC1, SALL3, DKK3, TBC1D7, NDUFS5P2, RAET1K, IDS, CCDC63, SLITRK4, CTSB, CDCP1, BAK1, DUSP22, CCIN, POM121B, APOBEC3C, VTA1P2, CLCC1,
NPC1, SMIM19, DYRK3, DAW1, BMS1P8, MAP7D2, QDPR, ATP1B1, MTF1, PCDHB8, ANKRD52, COQ10B, ADRB2, AQP7P2, MTMR11, ULBP2, SLC25A20, RADIL, PTPRU, EDA2R, ATP6V1G1, RP11-583F24.7, MYADM, CCDC9B, PCDHB5,
ZSWIM6, ATP6V0D2, IL9RP4, PLA2G4C, HAGH, SGPL1, PF4, CYSTM1, GPR4, PCDHA2, NCR3LG1, SERPIND1, SERPINB2, PDCD1LG2, ADIPOR1, HAND1, ADAM19, KLHL1, GSTM3P1, RP11-182J1.14, FBXW4, LLNLF-136C3.1, SLC16A9, PLEK2, RP11-50O21.1,
DAGLB, PRELID1P2, GALNT6, GNPTAB, THSD4, THEM7P, SRD5A2, QPCT, SRPK3, OR6M2P, CPNE7, FAM182B, RP11-466G12.2, CDC42EP2, ESPNP, GRID1, MOAP1, GARIN2, RP11-478B11.2, RP11-822E23.6, TPRG1L, GMNC, RBMY1F, IL27RA, SLC41A1,
ZNF487, FN3K, CRYBA2, TSPOAP1, RP11-718L23.1, CD44, AP003419.11, MTRF1L, RNF207, DUSP5, GALNT13, RFPL4AL1, PLBD2, ERVMER34-1, VIM2P, CASP9, LPCAT4, MSANTD3, KCNJ11, ARHGAP36, TESC, SIAH3, MROH7-TTC4, SRXN1, HSFY1,
SLC19A2, HES2, TMC6, ACP6, CTD-2651B20.4, GRIA4, PRR23A, RP11-220H4.2, ESM1, RP11-334A14.2, PSAP, ZDHHC5, CLPTM1LP1, IPO13, NCCRP1, MYH16, VIL1, SLAMF9, RSPH14, FNBP1P1, GRM1, FRG2B, SLC15A4, RP11-694O4.1, ATP6V1F,
KRTAP4-8, AIFM2, NKIRAS1, PPP1R14D, PPATP1, OR7E59P, TGIF2-RAB5IF, RAET1E, RP11-586K12.13, GRIP1, SLC7A10, SLC25A51P2, PLEKHM1, RTP1, RP11-11M20.2, RP11-207F8.1, ARPIN-AP3S2, ANKRD30BP2, TRPM4, SFR1, MTND5P21, RPL7AP64, DUX4L46, BUD31P1, PIGFP1,
RP11-290P14.2, LYRM9, GOLGA6L1, SLC22A2, RASSF3, RP11-574M7.2, SLCO3A1, MAP1LC3B, PSMD12, ZNG1F, ALPP, RP11-146F11.2, CFAP263, NDUFS5P4, SNTG2, HSPB1P1, ABCC5, TPT1P2, KLC2, LRRIQ3, PMCHL2, CALN1, RP11-959F10.6, YY1P1, GABRB2,
PLA2G15, TRPV1, NLRP11, RP11-777F6.3, RIT1, RP3-399J4.4, OR14L1, LURAP1, HMGN1P16, OCRL, GDI2P1, EVA1C, MRGPRE, OR13I1P, OR6U2P, RP11-690C23.4, AC008132.14, MEMO1P5, MRPS33P3, PAGE3, RP1-272E8.2, RP11-324J13.3, RP11-752P2.1, RP4-562D20.2, RP5-964H19.4
